# reactive cutaneous fibrous lesion

Organism: Homo sapiens
Source: Harmonizome dataset DISEASES Text-mining Gene-Disease Association Evidence Scores
Set type: disease
Association: gene-disease associations from automated text-mining of biomedical literature
Measurement: association by text-mining

Genes (16):
DLG3, DCD, LEFTY1, MCM8, CD34, CALD1, NOTCH1, SOX2, TNC, TPO, FGFR2, IGF1, CDK4, CD68, INS, APOLD1
